Relations of Homo sapiens CD69 in MSigDB transcription factor motif sets, through Pathway Commons

CD69 has its expression controlled by CBFA2T2; CBFA2T3; ETV4; MAFG; REL; RELA; RFX1; RUNX1.